# PMC6296757-NIHMS1514164-supplement-7.xlsx-Table S6-Table S6 TP63 Target Genes And Their Associated TP63 ChIP-seq Peak Related To Figure 6 TP63

Organism: Homo sapiens
Source: Enrichr library Rummagene transcription factors
Set type: gene sets mined from supplementary tables of open-access papers
Resource: https://rummagene.com/

Genes (57):
GJB5, SPRR1B, CXCL2, AREG, HOMER3, FSCN1, PLEKHG5, IL6R, STC1, KRT14, KRT5, ADORA2B, ANXA8, SLC2A9, IL1B, IRF6, ARL4D, COL27A1, CSTA, CCL20, COL17A1, CSF2, LAPTM5, MFSD2A, PROCR,
NRG1, PTHLH, LPXN, CFAP20DC, CSRP2, SDC1, RAC2, CYP27B1, XDH, SOX7, SLC37A2, KLK11, TMEM40, S100A2, RAB38, SMTN, PLCH2, RASSF10, DUSP7, ZNF219, SFN, GPR153, THSD1, SH2D5, HRAS,
FJX1, ANXA8L1, HAS3, CXCL3, AK4, AK4P3, CXCL1

Study: PMC6296757
